Organism: Macaca mulatta
Source: Gene Ontology annotations
Aspect: cellular component
Further genes annotated only to more specific terms: 452
Evidence codes: IEA electronic annotation

Genes annotated directly: part of, IEA (4):
- SLC9A1 (solute carrier family 9 member A1)
- ERGIC3 (ERGIC and golgi 3)
- ERGIC2 (ERGIC and golgi 2)
- CHP1 (calcineurin like EF-hand protein 1)

GO term: transporter complex
A protein complex facilitating transport of molecules (proteins, small molecules, nucleic acids) into, out of or within a cell, or between cells.
Identifier: GO:1990351
Parent terms: is a protein-containing complex
Child terms with annotated genes: transmembrane transporter complex (433); glucose transporter complex (1); peroxisomal importomer complex (2); phospholipid-translocating ATPase complex (13); intermembrane lipid transporter complex (5)
